transcription factor TFIIE complex
Rattus norvegicus, Gene Ontology annotations

A transcription factor which in humans consists of a complex of two alpha and two beta chains. Recruits TFIIH to the initiation complex and helps activate both RNA polymerase II and TFIIH.

Identifier: GO:0005673
Parent terms: is a RNA polymerase II transcription regulator complex; part of RNA polymerase II, holoenzyme
Aspect: cellular component
Evidence codes: IBA biological aspect of ancestor; IEA electronic annotation; ISO sequence orthology

Genes annotated directly (2):
- Gtf2e1 (general transcription factor IIE subunit 1): part of, IBA; IEA; ISO
- Gtf2e2 (general transcription factor IIE subunit 2): part of, IEA; IBA; ISO
